# negative regulation of cell proliferation involved in heart morphogenesis

Organism: Macaca mulatta
Source: Gene Ontology annotations
Aspect: biological process
Evidence codes: IEA electronic annotation

Any process that stops, prevents, or reduces the frequency, rate or extent of cell proliferation involved in heart morphogenesis.

Genes annotated directly (3):
- NOTCH1 (notch receptor 1): involved in, IEA
- BMPR2 (bone morphogenetic protein receptor type 2): involved in, IEA
- TBX3 (T-box transcription factor 3): involved in, IEA

Identifier: GO:2000137
Parent terms: is a negative regulation of cell population proliferation; is a regulation of cell proliferation involved in heart morphogenesis
Regulates: negatively regulates cell proliferation involved in heart morphogenesis
